Organism: Schizosaccharomyces pombe
Source: PomBase single-locus phenotype annotations

Genes whose perturbation gives this phenotype (5):
- bgs1 (primary septum and spore wall linear 1,3-beta-glucan synthase catalytic subunit Bgs1): bgs1-191 (amino_acid_mutation, Not assayed or wild type, cell growth assay) PMID:10545452
- cti1 (Cut3-interacting exosome subunit Cti1): cti1delta (deletion, Flow cytometry data) PMID:15148393
- mis3 (rRNA-processing protein Mis3): mis3-224 (amino_acid_mutation, Not assayed or wild type, cell growth assay) PMID:10947840
- rep1 (MBF transcription factor activator Rep1): rec16-125 (unknown, Not assayed or wild type, Flow cytometry data) PMID:9136000
- spo4 (serine/threonine protein kinase (DDK family) Spo4): spo4delta (deletion, microscopy) PMID:11739743

Phenotype: normal mitotic DNA replication
A cellular process phenotype observed in the vegetative growth phase of the life cycle in which mitotic DNA replication is normal.
Identifier: FYPO:0004629
Synonyms: normal DNA replication during mitotic cell cycle; normal DNA replication during vegetative growth
Parent terms: is a normal DNA replication
